Temporomandibular Joint Dysfunction Syndrome
Homo sapiens, Harmonizome dataset DisGeNET Gene-Disease Associations

Link: https://www.disgenet.org/browser/0/1/0/C0039496
Set type: disease
Association: gene-disease associations curated from genetic association studies
Measurement: genetic association by data aggregation from genome-wide association and other genetic association studies

Genes (24):
FMOD IL6 SQSTM1 FCGR3A BMP2 COL4A3 CXCL8 NUP62 GTF2H1 IL1B CRP CCL2 COMT MAP1LC3B KHDRBS1 DCTN4 ITGAL TTN NFKB1 TNF CAPN3 CSF1R CMYA5 VCP
